Therapeutic Target Database, successful target

Drugs by highest clinical status
Approved: Adenosine (modulator); Vidarabine (modulator)
IND submitted: A295
Phase 2: YT-146 (agonist); Tonapofylline (inhibitor)
Phase 1/2: AB928 (antagonist)
Phase 1: CVT-6883 (modulator); PBF-1129 (antagonist); Xanthine (antagonist); KF-17837 (inhibitor)
Discontinued in Phase 3: PF-1913539 (antagonist)
Preclinical: LAS-101057 (antagonist); BAY 60-6583 (agonist)
Terminated: ZM-241385 (inhibitor); METHYLTHIOADENOSINE (inhibitor)
Investigative: MRS1706 (antagonist); [125I]ABOPX (antagonist); ATL-844 (antagonist); CGS 24012 (agonist); CVT-6694 (inhibitor); CV-1674 (agonist); AB-NECA (agonist); XCC (antagonist); AS74 (antagonist); AS96 (antagonist); CV-1808 (agonist); CVT-7124 (inhibitor); APNEA (agonist); 3-isobutyl-8-pyrrolidinoxanthine (antagonist); AS95 (antagonist); 8-(3-Fluoro-phenyl)-9-methyl-9H-purin-6-ylamine (inhibitor); KF 17837S (antagonist); ATL-801 (antagonist); BETA-HYDROXYETHYL THEOPHYLLINE (inhibitor); [125I]ZM-241385 (antagonist); [3H]ZM 241385 (antagonist); AS16 (antagonist); AS94 (antagonist); 9-(sec-Butyl)-9H-adenine (inhibitor); MRS1132 (antagonist); MRS1086 (antagonist); 2'-Me-tecadenoson (inhibitor); AS99 (antagonist); DEPX (antagonist); MRS923 (antagonist); PSB-1115 (inhibitor); [3H]DPCPX (antagonist); MRS1088 (antagonist); MRS1065 (antagonist); AS100 (antagonist); 3-Methyl-1-phenethyl-3,7-dihydro-purine-2,6-dione (inhibitor); 1-Benzyl-3-methyl-3,7-dihydro-purine-2,6-dione (inhibitor); CPFPX (antagonist); CGS 21680 (agonist); MRS1084 (antagonist); visnagin (antagonist); AB-MECA (agonist); AS70 (antagonist); PSB-09120 (inhibitor); I-ABOPX (antagonist); Alloxazine (inhibitor); PSB36 (antagonist); VUF5574 (antagonist); 8-Bromo-9-ethyl-9H-adenine (inhibitor); 8-Bromo-9-propyl-9H-adenine (inhibitor); N(6)-cyclohexyladenosine (agonist); 1,3-Diethyl-3,7-dihydro-purine-2,6-dione (inhibitor); MRS1041 (antagonist); 1,3-Dipropyl-3,7-dihydro-purine-2,6-dione (inhibitor); 9-Propyl-9H-adenine (inhibitor); ATL802 (antagonist); PSB-0788 (inhibitor); MRS5151 (agonist); PD-115199 (inhibitor); 1,3-Diallyl-3,7-dihydro-purine-2,6-dione (inhibitor)
Investigative: PSB-10 (antagonist); 4-Ethoxy-7-((E)-styryl)-furo[3,2-g]chromen-5-one (antagonist); TCPA (agonist); [3H]HEMADO (agonist); 1H-Imidazo[4,5-c]quinolin-4-ylamine HCl (inhibitor); PSB-11 (antagonist); MRE 3008F20 (antagonist); 9-Cyclobutyl-9H-adenine (inhibitor); PSB-601 (inhibitor); 2-Cyclopentyl-1H-imidazo[4,5-c]quinolin-4-ylamine (inhibitor); 8-Phenyl-1-propyl-3,7-dihydro-purine-2,6-dione (inhibitor); sakuranetin (antagonist); MRS1093 (antagonist); 2-chloroadenosine (agonist); 9-Isopropyl-9H-adenine (inhibitor); 8-Bromo-9-(2,3-dihydroxypropyl)-9H-adenine (inhibitor); (S)-PIA (agonist); 1-METHYLXANTHINE (inhibitor); 2-Amino-4,6-di-furan-2-yl-nicotinonitrile (inhibitor); xanthine amine congener (antagonist); MRS928 (antagonist); KF26777 (antagonist); MRS1191 (antagonist); MRE 2029F20 (antagonist); 1-Propyl-3,7-dihydro-purine-2,6-dione (inhibitor); 2-Phenyl-1H-imidazo[4,5-c]quinolin-4-ylamine (inhibitor); ST-1535 (inhibitor); GNF-PF-2700 (inhibitor); 2-Amino-4-furan-2-yl-6-phenyl-nicotinonitrile (inhibitor); 2-(6-amino-8-bromo-9H-purin-9-yl)ethanol (inhibitor); 8-Bromo-9-methyl-9H-adenine (inhibitor); 9-Allyl-8-bromo-9H-adenine (inhibitor); 8-Bromo-9-(2-butyl)-9H-adenine (inhibitor); LUF-5816 (inhibitor); PENECA (agonist); 1-Butyl-8-phenyl-3,7-dihydro-purine-2,6-dione (inhibitor); 2-Amino-6-furan-2-yl-4-phenyl-nicotinonitrile (inhibitor); (R,S)-PHPNECA (agonist); (1H-Imidazo[4,5-c]quinolin-4-yl)-phenyl-amine HCl (inhibitor); 8-Bromo-9-(2-hydroxypropyl)-9H-adenine (inhibitor); MRS1042 (antagonist); Isoguanosine (inhibitor); PSB603 (antagonist); 2-chloro-2'-C-methyl-tecadenoson (inhibitor); MRS1523 (antagonist); 2,6-diphenyl-8-(1-ethylpropyl)-1-deazapurine (inhibitor); N-(2-(furan-2-yl)-3,4'-bipyridin-6-yl)acetamide (inhibitor); 3-noradamantyl-1,3-dipropylxanthine (inhibitor); 8-Bromo-9-cyclobutyl-9H-adenine (inhibitor); LUF-5978 (inhibitor); 8-Bromo-9-isopropyl-9H-adenine (inhibitor); 8-Bromo-9-cyclopentyl-9H-adenine (inhibitor); 8-bromo-9-isobutyl-9H-purin-6-amine (inhibitor); 8-Bromo-9-(3-hydroxypropyl)-9H-adenine (inhibitor); 2,5'-dichloro-5'-deoxy-N6-cyclopentyladenosine (inhibitor); N6-((+/-)-endo-norborn-2-yl)adenosine (inhibitor); [3H]OSIP339391 (antagonist); [3H]NECA (agonist); R-N6-(phenylisopropyl)adenosine (agonist); Ethyl 5-benzoyl-4-phenylthiazol-2-ylcarbamate (inhibitor)
Investigative: 2-ethyl-4-(thiazol-2-yl)thieno[3,2-d]pyrimidine (inhibitor); [3H]CCPA (inhibitor); (E)-8-(3-chlorostyryl)-caffeine (antagonist); 8-PHENYL THEOPHYLLINE (inhibitor); LUF-5980 (inhibitor); SB-298 (inhibitor); LUF-5981 (inhibitor); 8-Bromo-9-(sec-butyl)-9H-adenine (inhibitor); GNF-PF-2224 (inhibitor); N6-CYCLOPENTYLADENOSINE (inhibitor); flavone (antagonist); isobutylmethylxanthine (inhibitor)

Function: The activity of this receptor is mediated by G proteins which activate adenylyl cyclase. Receptor for adenosine.
Class: GPCR rhodopsin
Synonyms: Adenosine receptor A2b; A2b Adenosine receptor
Gene: ADORA2B
Target: Adenosine A2b receptor (ADORA2B)
